Gene set: Human Exc L3-5 RORB LAMA4
Species: Homo sapiens
Database: Enrichr library Allen Brain Atlas 10x scRNA 2021
Set type: marker genes of a cell type
Resource: https://portal.brain-map.org/

Up-regulated or higher (40):
SLC25A37, SAXO6, CNKSR3, WASHC4, CA11, TCF7L2, RCC2, FNDC3B, INTS4P1, ASPNAT, MFAP3L, ZBTB7C, LZTS3, SMYD2, ANTXR2, RIMS3, SHROOM3, HPF1, TENT4A, LOC105379057, LOC102724947, CMYA5, ODF2, CTBP2, FXYD7,
CHASERR, LAMA4, ACTN4, OSBPL5, SGPL1, CD163L1, UBE2E1, DISP1, SLC20A1, AFG2A, ITPK1, SLC6A7, DCBLD2, NFIC, NCKIPSD

Down-regulated or lower (12):
- QKI (QKI, KH domain containing RNA binding)
- DSCAML1 (DS cell adhesion molecule like 1)
- LOC105374113 (uncharacterized LOC105374113)
- ANO4 (anoctamin 4)
- ANKRD30BL (ankyrin repeat domain 30B like)
- KCNB2 (potassium voltage-gated channel subfamily B member 2)
- ZNF385D (zinc finger protein 385D)
- MLIP (muscular LMNA interacting protein)
- NFIB (nuclear factor I B)
- SPOCK3 (SPARC (osteonectin), cwcv and kazal like domains proteoglycan 3)
- GRIK1 (glutamate ionotropic receptor kainate type subunit 1)
- ADARB2 (adenosine deaminase RNA specific B2 (inactive))
